Organism: Homo sapiens
Source: GenCC gene-disease validity submissions

Genes (1):
- NPHS2 (NPHS2 stomatin family member, podocin): limited (autosomal dominant, Ambry Genetics); definitive (autosomal recessive, Illumina) PMID:10742096 PMID:14570703; strong (autosomal recessive, Labcorp Genetics (formerly Invitae)) PMID:10742096 PMID:10966492; definitive (autosomal recessive, Myriad Women's Health); 3 more

Disease: nephrotic syndrome, type 2
Identifier: MONDO:0010974
